Organism: Rattus norvegicus
Source: miEAA, miRWalk GO mature

microRNAs (1):
rno-miR-145-5p

microRNA set: GO0000303 response to superoxide
